GO term: cAMP biosynthetic process
Species: Arabidopsis thaliana
Database: Gene Ontology annotations
Description: The chemical reactions and pathways resulting in the formation of the nucleotide cAMP (cyclic AMP, adenosine 3',5'-cyclophosphate).
Identifier: GO:0006171
Synonyms: 3',5' cAMP biosynthesis; 3',5' cAMP biosynthetic process; 3',5'-cAMP biosynthesis; 3',5'-cAMP biosynthetic process; adenosine 3',5'-cyclophosphate biosynthesis; adenosine 3',5'-cyclophosphate biosynthetic process
Parent terms: is a purine ribonucleotide biosynthetic process; is a cyclic nucleotide biosynthetic process; is a cAMP metabolic process
Aspect: biological process
Evidence codes: IMP mutant phenotype

Genes annotated directly (1):
- AT1G47370 (Toll-Interleukin-Resistance (TIR) domain family protein): involved in, IMP PMID:35597242
